# Abnormal circulating carnitine concentration

Organism: Homo sapiens
Source: Human Phenotype Ontology gene annotations

Any deviation from the normal concentration of carnitine in the blood circulation.

Genes with this phenotype in their diseases (1):
- NADK2 (NAD kinase 2, mitochondrial): Progressive encephalopathy with leukodystrophy due to DECR deficiency (ORPHA:431361, frequent)

Further genes annotated to more specific terms (23):
- COL7A1 (collagen type VII alpha 1 chain)
- MCCC2 (methylcrotonyl-CoA carboxylase subunit 2)
- EHHADH (enoyl-CoA hydratase and 3-hydroxyacyl CoA dehydrogenase)
- SCO1 (synthesis of cytochrome C oxidase 1)
- MMP1 (matrix metallopeptidase 1)
- ACADVL (acyl-CoA dehydrogenase very long chain)
- CTNS (cystinosin, lysosomal cystine transporter)
- MCCC1 (methylcrotonyl-CoA carboxylase subunit 1)
- NDUFA2 (NADH:ubiquinone oxidoreductase subunit A2)
- GATM (glycine amidinotransferase)
- NDUFAF6 (NADH:ubiquinone oxidoreductase complex assembly factor 6)
- ACAD8 (acyl-CoA dehydrogenase family member 8)
- TRMU (tRNA mitochondrial 2-thiouridylase)
- HADH (hydroxyacyl-CoA dehydrogenase)
- SLC34A1 (solute carrier family 34 member 1)
- SLC25A20 (solute carrier family 25 member 20)
- ACADM (acyl-CoA dehydrogenase medium chain)
- HMGCL (3-hydroxy-3-methylglutaryl-CoA lyase)
- DLD (dihydrolipoamide dehydrogenase)
- MT-TE (mitochondrially encoded tRNA glutamic acid)
- ACAD9 (acyl-CoA dehydrogenase family member 9)
- SLC22A5 (solute carrier family 22 member 5)
- CPT2 (carnitine palmitoyltransferase 2)

Identifier: HP:0010967
Synonyms: Abnormal carnitine level
Parent terms: is a Abnormal circulating fatty acid anion concentration
Child terms with annotated genes: Decreased circulating carnitine concentration (24)
